Organism: Mus musculus
Source: Gene Ontology annotations
Aspect: molecular function
Evidence codes: IBA biological aspect of ancestor; IEA electronic annotation; ISO sequence orthology

Genes annotated directly (1):
- Slc1a4 (solute carrier family 1 (glutamate/neutral amino acid transporter), member 4): enables, IBA; IEA; ISO

GO term: L-threonine transmembrane transporter activity
Enables the transfer of L-threonine from one side of a membrane to the other. L-threonine is (2R*,3S*)-2-amino-3-hydroxybutanoic acid.
Identifier: GO:0015195
Parent terms: is a neutral L-amino acid transmembrane transporter activity; is a L-amino acid transmembrane transporter activity
